# Ullrich congenital muscular dystrophy 2

Organism: Danio rerio
Source: Alliance of Genome Resources disease annotations
Evidence codes: IEA electronic annotation

An Ullrich congenital muscular dystrophy characterized by joint hypermobility, proximal contractures, and muscle weakness precluding ambulation that has material basis in homozygous mutation in the COL12A1 gene on chromosome 6q.

Associated genes (2):
- col12a1a (collagen, type XII, alpha 1a): implicated via orthology, IEA based on COL12A1 (Hsa)
- col12a1b (collagen, type XII, alpha 1b): implicated via orthology, IEA based on COL12A1 (Hsa)

Identifier: DOID:0060948
Synonyms: UCMD2
Parent terms: is a Ullrich congenital muscular dystrophy
